Organism: Xenopus tropicalis
Source: Alliance of Genome Resources disease annotations
Evidence codes: IEA electronic annotation

Associated genes (1):
- fancg: implicated via orthology, IEA based on FANCG (Hsa)

Disease: Fanconi anemia complementation group G
A Fanconi anemia that has material basis in homozygous or compound heterozygous mutation in the XRCC9 gene on chromosome 9p13.
Identifier: DOID:0111086
Synonyms: FANCG; FANCG-related disorder
Parent terms: is a monogenic disease; is a Fanconi anemia
